GO term: spectrin
Species: Caenorhabditis elegans
Database: Gene Ontology annotations
Description: Membrane associated dimeric protein (240 and 220 kDa) of erythrocytes. Forms a complex with ankyrin, actin and probably other components of the membrane cytoskeleton, so that there is a mesh of proteins underlying the plasma membrane, potentially restricting the lateral mobility of integral proteins.
Identifier: GO:0008091
Parent terms: is a protein-containing complex; part of cortical actin cytoskeleton
Aspect: cellular component
Evidence codes: IEA electronic annotation

Genes annotated directly (1):
- unc-70 (Spectrin beta chain): part of, IEA
